Organism: Rattus norvegicus
Source: Gene Ontology annotations
Aspect: biological process
Evidence codes: IMP mutant phenotype; ISO sequence orthology

Genes annotated directly (5):
- Cd2ap (CD2-associated protein): acts upstream of or within, ISO
- Comt (catechol-O-methyltransferase): acts upstream of or within, ISO
- Ctns (cystinosin, lysosomal cystine transporter): involved in, IMP PMID:35695380
- Ednra (endothelin receptor type A): involved in, ISO
- Rhpn1 (rhophilin, Rho GTPase binding protein 1): acts upstream of or within, ISO

GO term: renal albumin absorption
A renal system process in which albumin is taken up from the collecting ducts, glomerulus and proximal and distal loops of the nephron.
Identifier: GO:0097018
Parent terms: is a renal protein absorption
